transmembrane receptor protein phosphatase activity
Xenopus tropicalis, Gene Ontology annotations

Combining with a signal and transmitting the signal from one side of the membrane to the other to initiate a change in cell activity by catalysis of the reaction: a phosphoprotein + H2O = a protein + phosphate.

Identifier: GO:0019198
Parent terms: is a phosphoprotein phosphatase activity; is a transmembrane signaling receptor activity
Aspect: molecular function
Evidence codes: ISO sequence orthology

Genes annotated directly (1):
- ptprk (protein tyrosine phosphatase receptor type K): enables, ISO PMID:31934854
